Organism: Homo sapiens
Source: LncTarD

Positively regulated targets (3):
- integrinbeta1: Osteosarcoma, transcriptional regulation, cell invasion(+);epithelial to mesenchymal transition(+); PMID 32111497
- ATF1 (activating transcription factor 1): Lung cancer, ceRNA(miR-340-5p), cell proliferation(+);cell invasion(+); PMID 31538498
- CTNNB1 (catenin beta 1): Colorectal cancer, interact with protein, cell proliferation(+);cell metastasis(+);cell invasion(+);epithelial to mesenchymal transition(+);WNT/beta-catenin signaling pathway(+); PMID 30987669

Regulator (lncRNA or gene): LINC01354 (long independently transcribed non-coding RNA 1354)
